GO term: negative regulation of G protein-coupled receptor signaling pathway
Species: Macaca mulatta
Database: Gene Ontology annotations
Description: Any process that stops, prevents, or reduces the frequency, rate or extent of G protein-coupled receptor signaling pathway.
Identifier: GO:0045744
Synonyms: down regulation of G-protein coupled receptor protein signaling pathway; down-regulation of G-protein coupled receptor protein signaling pathway; downregulation of G-protein coupled receptor protein signaling pathway; negative regulation of G protein coupled receptor protein signaling pathway; negative regulation of G protein coupled receptor protein signalling pathway; negative regulation of G-protein coupled receptor protein signaling pathway
Parent terms: is a regulation of G protein-coupled receptor signaling pathway; is a negative regulation of signal transduction
Regulates: negatively regulates G protein-coupled receptor signaling pathway
Child terms with annotated genes: desensitization of G protein-coupled receptor signaling pathway (13); negative regulation of opsin-mediated signaling pathway (6); negative regulation of dopamine receptor signaling pathway (3); negative regulation of adenosine receptor signaling pathway (1); negative regulation of chemokine-mediated signaling pathway (7); negative regulation of thrombin-activated receptor signaling pathway (3); negative regulation of adenylate cyclase-activating G protein-coupled receptor signaling pathway (11); negative regulation of angiotensin-activated signaling pathway (1); negative regulation of phospholipase C-activating G protein-coupled receptor signaling pathway (1); G protein-coupled receptor catabolic process (2)
Aspect: biological process
Evidence codes: IBA biological aspect of ancestor; IEA electronic annotation

Genes annotated directly (1):
- RGS2 (regulator of G protein signaling 2): involved in, IBA; IEA

Genes annotated directly: involved in, IBA (11):
RGS18, RGS17, RGS21, RGS19, RGS16, RGS4, RGS13, RGS20, RGS5, RGS1, RGS8

Genes annotated directly: involved in, IEA (11):
- RGS7 (regulator of G protein signaling 7)
- RGS14 (regulator of G protein signaling 14)
- MGRN1 (mahogunin ring finger 1)
- RPGRIP1L (RPGRIP1 like)
- PLEK (pleckstrin)
- CRY1 (cryptochrome circadian regulator 1)
- YWHAB (tyrosine 3-monooxygenase/tryptophan 5-monooxygenase activation protein beta)
- CCL5 (C-C motif chemokine ligand 5)
- ADRB2 (adrenoceptor beta 2)
- DRD3 (dopamine receptor D3)
- CXCL8 (C-X-C motif chemokine ligand 8)

Further genes annotated to more specific terms (39):
ACKR5, ADA, ADM, AGRP, APLP1, ARR3, ARRB1, ARRB2, ASIP, ATP2B4, BECN2, CRTC3, GPRASP1, GRK1, GRK2, GRK3, GRK6, GRK7, HTT, INPP5A, LOC100427419, MRAP, PADI2, PALM, PDE2A3,
PDE3A, PDE3B, PDE4D, PPP3CA, PRKCA, PRKCB, RNF113A, ROBO1, SAG, SERPINE1, SH2B3, SLIT2, SLIT3, SNCA
